Norclozapine
Homo sapiens, Probes & Drugs

Targets (12):
- CHRM1 (cholinergic receptor muscarinic 1): modulator; cellular pActivity 7.27
- CHRM2 (cholinergic receptor muscarinic 2): cellular pActivity 6.6
- CHRM3 (cholinergic receptor muscarinic 3): cellular pActivity 6.61
- CHRM4 (cholinergic receptor muscarinic 4): cellular pActivity 6.47
- CHRM5 (cholinergic receptor muscarinic 5): cellular pActivity 7.03
- CYP1A2 (cytochrome P450 family 1 subfamily A member 2): biochemical pActivity 4.5
- CYP2D6 (cytochrome P450 family 2 subfamily D member 6 (gene/pseudogene)): biochemical pActivity 5.2
- CYP3A4 (cytochrome P450 family 3 subfamily A member 4): biochemical pActivity 5.3
- DRD1 (dopamine receptor D1): cellular pActivity 7.1
- DRD2 (dopamine receptor D2): cellular pActivity 6.31
- KCNH2 (potassium voltage-gated channel subfamily H member 2): biochemical pActivity 4.92; cellular pActivity 5.35
- MTOR (mechanistic target of rapamycin kinase): cellular pActivity 4.8
